# HOOK related protein family

Organism: Homo sapiens
Source: HGNC gene groups

Hook-related proteins (HkRP) like Girdin (CCDC88A), DAPLE (CCDC88C), and Gipie (CCDC88B) are actin-binding proteins, implicated in actin organization and in cell motility. References: PMID:15882442, PMID:26058848.

Members (3):
- CCDC88A (coiled-coil and HOOK domain protein 88A)
- CCDC88B (coiled-coil and HOOK domain protein 88B)
- CCDC88C (coiled-coil and HOOK domain protein 88C)

Identifier: HGNC group 3501
Parent terms: subgroup of HOOK domain containing
